Gene set: BL7075 (NFKBIB)
Species: Homo sapiens
Database: Harmonizome dataset NURSA Protein Complexes
Set type: protein complex
Association: protein-protein complex associations by identification of protein in complex recovered using IP-MS
Measurement: protein complex by immuno-precipitation followed by mass spectrometry

Genes (192):
ANXA2, HNRNPM, RAD21, NUP153, HSPB1, LRRN1, DIAPH1, PARP1, DDX17, HNRNPA2B1, CNOT1, PRDX1, SP1, TAF5L, HSP90AA1, HLTF, RAVER1, GTF2I, TUBA3E, SEPTIN9, HNRNPF, XRCC6, CLASP2, TRIP13, RACGAP1,
PCBP2, CHD8, TUBB6, NONO, SF3B3, SMC4, DCD, RFC4, POLR1A, HSPA8, IQGAP1, HRNR, ACTG1, NF2, CPSF1, MATR3, API5, HSP90AB1, CNOT9, UBAP2, EEF1A2, GAPVD1, RELA, U2AF1, SNRNP200,
SMC3, CNOT7, TUBB, SNX3, HSPA6, PRPF40B, TBL3, SMC2, CAPZB, TPR, SFPQ, LOC100130298, AHNAK, GATAD2A, KAT2A, ARNT, XRCC1, XPO1, ELOA, KIF22, NOLC1, SRP68, PCBP3, CLTCL1, KIF2C,
CCT2, TMPO, PRC1, ENO1, DDX46, RFC1, CSTA, LMNA, EXOSC6, GAPDH, RUVBL2, RFC2, RPRD2, TARDBP, PATL1, POLR1C, RAD50, WDR93, RANBP2, ALYREF, MSH2, TCOF1, MSH6, YWHAQ, HMBOX1,
PLIN3, RUVBL1, GATAD2B, HSPA2, DSG1, TUBB2A, MKI67, DDX52, EIF4A2, ACTR5, TOP2A, REL, MAD1L1, HNRNPAB, FLYWCH1, NFKBIB, MAPRE1, KIFC1, TRRAP, HEATR1, NFKB1, LDHA, PRKDC, HSPA5, HNRNPK,
NACC1, DDX19A, SMC1A, EIF4A3, DDB1, ANLN, RGPD3, TUBB3, ZZZ3, SF3B1, CDK9, CCAR1, UBA52, ACTB, CHERP, HSPA1B, HSPA1L, DMAP1, RIF1, HCFC1, DSP, TAF10, TUBA1C, TUBB4B, PDS5A,
NACA, DYNC1LI1, CLTC, RBM39, SF3A1, PARD6A, PDCD10, MYH9, SCAF8, BARD1, TUBB7P, EEF1G, EEF1A1, YEATS2, CLASP1, TOP2B, CCT8, HNRNPU, TRIM28, KIF23, MAPRE3, RBBP7, ACTG2, RPS6KB2, PCBP1,
SUPT7L, ANKRD62, C4B, NUMA1, HNRNPA1, RFC3, PRPF6, PTBP1, FIP1L1, KHSRP, ACTC1, DDX5, EIF4G1, POLDIP3, PKP3, DDX39A, CCT5
